growth in exponential phase: decreased rate (part 2 of 2)
Saccharomyces cerevisiae S288C, Saccharomyces Genome Database phenotype annotations

Growth in liquid culture during the exponential phase.

Child terms with annotated genes: growth in exponential phase: decreased rate (latrunculin A) (18); growth in exponential phase: decreased rate (vanillin) (1); growth in exponential phase: decreased rate (sirolimus) (2); growth in exponential phase: decreased rate (acetate) (2); growth in exponential phase: decreased rate (ethanol) (2); growth in exponential phase: decreased rate (resveratrol) (1); growth in exponential phase: decreased rate (lysine) (1); growth in exponential phase: decreased rate (amitrole) (1); growth in exponential phase: decreased rate (1-NM-PP1) (1); growth in exponential phase: decreased rate (sodium chloride) (2); growth in exponential phase: decreased rate (polyhexamethylene biguanide) (1); growth in exponential phase: decreased rate (glucitol) (1); growth in exponential phase: decreased rate (hydroquinone) (1); growth in exponential phase: decreased rate (hydrogen peroxide) (1)

Genes whose perturbation gives this phenotype, continued:
- NOP12: null, classical genetics, reduced temperature (20°C) PMID:11452019
- NOP9: repressible, classical genetics PMID:17956976
- NTA1: null, classical genetics, elevated temperature (42°C), significant reduction in growth rate at high temperature relative to wt PMID:39230763
- NUC1: null, classical genetics, SC glucose PMID:17244531
- NUP120: null, classical genetics, null mutant grows at a slower rate than wt cells PMID:38302116
- NUP82: conditional, classical genetics, permissive temperature (30°C) PMID:7559751
- OPI1: unspecified, classical genetics, inositol depleted, profound growth defects during prolonged inositol depletion; similar but less pronounced defects wit PMID:29941475
- PAF1: null, classical genetics PMID:37977317; overexpression, classical genetics PMID:37977317
- PAP2: null, classical genetics PMID:10514570
- PCK1: null, classical genetics, glucose starved, significantly inhibited in YPD deprived of glucose relative to wt cells; restored by deletion of PFK PMID:32104690
- PDR10: overexpression, classical genetics PMID:28360888
- PDR5: overexpression, classical genetics PMID:28360888
- PFK2: null, classical genetics, null mutant exhibits slow-growth relative to the wt control PMID:41816908
- PFY1 (profilin): null, classical genetics, doubling time is increased to 6 hrs in minimal medium compared to 2 hrs in wt cells; suppressed when PMID:9720869
- PGD1: null, classical genetics, maximum growth rate decreased by 43% relative to wt PMID:39082808
- PHO84: null, classical genetics, growth rate decreased and doubling time increased relative to wt cells PMID:32462239
- PHO86: null, classical genetics, growth rate decreased and doubling time increased relative to wt cells PMID:32462239
- PHO87: null, classical genetics, growth rate decreased and doubling time increased relative to wt cells PMID:32462239
- PIK1: conditional, classical genetics, permissive temperature (26°C) PMID:15691741
- PLC1: null, classical genetics PMID:8383328; null, classical genetics, semi-permissive temperature (30°C), grows about three times slower than wt PMID:8391635; null, classical genetics, permissive temperature (23°C), defect progressively exacerbated at higher temperatures with complete growth cessation at 37 deg C PMID:8395015
- PMT1: null, classical genetics, nitrogen starvation, growth rate of the null mutant is slower relative to the wt in nitrogen starvation media; growth dif PMID:38258560
- POR1: gain of function, classical genetics, fermentable carbon source, strong growth inhibition on glucose-containing media relative to wt; growth rate is lower than on re PMID:38290597; unspecified, classical genetics, fermentable carbon source, growth inhibition on glucose-containing media relative to wt PMID:38290597; unspecified, classical genetics, fermentable carbon source, minor growth defect on glucose-containing media relative to wt PMID:38290597
- PSF1: null, heterozygous diploid, reduction in growth rate with the mean doubling time increasing from 89 min in the wt control to 95  PMID:37907194
- PSF2: null, heterozygous diploid, reduction in growth rate with the mean doubling time increasing from 89 min in the wt control to 96  PMID:37907194
- PSF3: reduction of function, classical genetics PMID:35603789; null, heterozygous diploid, reduction in growth rate with the mean doubling time increasing from 89 min in the wt control to 101 PMID:37907194
- PSH1: null, classical genetics, decreased growth rate in a null strain expressing bacterial FMT, but not inactive FMT, to augment sy PMID:30409808
- PTC5: null, classical genetics PMID:18180296
- PTC6: null, classical genetics PMID:18180296
- PTK2: null, classical genetics, elevated temperature (42°C), significant reduction in growth rate at high temperature relative to wt PMID:39230763
- PUP2: reduction of function, classical genetics PMID:30940569
- PWP2: repressible, classical genetics PMID:17192414
- RAD2: overexpression, classical genetics PMID:3332971
- RAD27: null, classical genetics, permissive temperature (30°C), growth rate more than doubles that of wt PMID:7876174
- RAD5: null, classical genetics, doubling time 129 ± 4 min, compared to 90 ± 8 min for isogenic wild-type PMID:1324406
- RAD51: null, classical genetics, null mutants have a doubling time of 90.0 minutes compared to 83.0 minutes in wt cells PMID:37393982
- RAD52: null, classical genetics, null mutants have a doubling time of 128 minutes compared to 83 minutes in wt cells PMID:37393982
- RAD54: null, classical genetics, null mutants have a doubling time of 93.6 minutes compared to 83.0 minutes in wt cells PMID:37393982
- RAD55: null, classical genetics, null mutants have a doubling time of 91.2 minutes compared to 83.0 minutes in wt cells PMID:37393982
- RAD57: null, classical genetics, null mutants have a doubling time of 92.1 minutes compared to 83.0 minutes in wt cells PMID:37393982
- RAD59: null, classical genetics, null mutants have a doubling time of 93.1 minutes compared to 83.0 minutes in wt cells PMID:37393982
- RAM1: unspecified, classical genetics PMID:3552875
- RAS2: null, classical genetics, elevated temperature (37°C), decreased growth rate relative to wt at 37 deg C; no difference at 21 deg C and 30 deg C PMID:3889915; overexpression, classical genetics, overexpression of the non-phosphorylatable, dominant active allele of RAS2 results in a significant  PMID:38002301; overexpression, classical genetics, overexpression of the phosphomimetic, dominant active allele of RAS2 results in a significant reduct PMID:38002301; 1 more
- RFA1: conditional, classical genetics, permissive temperature (26°C), doubling time increased to 130 minutes PMID:9539419; conditional, classical genetics, permissive temperature (26°C), doubling time increased to 120 minutes PMID:9539419; reduction of function, classical genetics, doubling time increased to 120 minutes PMID:9539419; 4 more
- RHO1: conditional, homozygous diploid, permissive temperature (24°C) PMID:8195291
- RIM4: overexpression, classical genetics, slow growth compared to the wt strain, a rim4-Δ, and rim4-4E PMID:37921330
- RIO1: reduction of function, classical genetics PMID:11972772
- ROT1: reduction of function, classical genetics PMID:17914748
- RPB3: conditional, classical genetics, permissive temperature (30°C) PMID:10673505
- RPL10: null, heterozygous diploid PMID:17174052
- RPL20B: null, classical genetics, glucose (2%), specific rate of size increase (or growth) in the null mutant is decreased relative to wt in glucose PMID:28357252
- RPL25: null, heterozygous diploid PMID:17174052
- RPL5: reduction of function, classical genetics PMID:18751732
- RPN4 (stress-regulated transcription factor RPN4): null, classical genetics PMID:21931558
- RPS0B: null, homozygous diploid PMID:22438835; null, classical genetics, glucose (2%), specific rate of size increase (or growth) in the null mutant is decreased relative to wt in glucose PMID:28357252
- RPS18A: null, classical genetics PMID:17174052
- RPS18B: null, classical genetics PMID:17174052
- RPS27B: null, classical genetics, YPGA PMID:9271380
- RPS29A: null, classical genetics, significantly slower growth quantified based on absolute doubling times in rich fermentative growth  PMID:40884398
- RPS29B (40S ribosomal protein uS14 RPS29B): null, classical genetics, significantly slower growth quantified based on absolute doubling times in rich fermentative growth  PMID:40884398
- RPS6A: null, classical genetics PMID:17174052
- RPS6B: null, classical genetics PMID:17174052
- RRM3 (DNA helicase): null, classical genetics, slow growth relative to wt; growth rate is elevated in the rrm3-Δ ucc1-Δ double mutant PMID:39558808
- RRP14: null, classical genetics PMID:17804645
- RRP36: repressible, classical genetics, glucose carbon source PMID:20038530
- RRP6 (exosome nuclease subunit RRP6): null, classical genetics, doubling time about twice that of wt PMID:17704127; reduction of function, classical genetics, doubling time about 30% longer than wt PMID:17704127
- RRP7: repressible, classical genetics, reversible growth inhibition; growth undetectable after seven generations PMID:9271380
- RTR1: overexpression, classical genetics, doubling time = 2.7 hours; RTR1 present on a high copy plasmid PMID:18408053
- RTT101: null, classical genetics PMID:12676951
- RVS161: null, classical genetics PMID:24039741
- RVS167: null, classical genetics PMID:24039741
- SAC1: null, classical genetics, growth rate of the null mutant is slower compared to the wt control PMID:38258560
- SAC6: null, classical genetics PMID:24039741
- SAH1: null, classical genetics, massive growth defect in the null mutant, and cultures never reach stationary phase density PMID:42220211
- SCH9: null, classical genetics, glucose (2%), specific rate of size increase (or growth) in the null mutant is decreased relative to wt in glucose PMID:28357252
- SDA1: overexpression, classical genetics, doubling time; 15 minute increase relative to wildtype PMID:10704371; repressible, classical genetics, growth rate; decreased from 4 to 11 generations, until cells stop dividing PMID:10704371
- SEC61: conditional, classical genetics, permissive temperature (30°C), generation time increased to 140 min. relative to 90 min. in wt cells PMID:9303298
- SEC65: null, classical genetics, doubling time approximately 3-fold slower than isogenic wild type strain PMID:7925282
- SFP1: null, homozygous diploid, grow at ~50% the rate of wild type cells PMID:22438835
- SGV1: reduction of function, classical genetics, permissive temperature, doubling time increases from 1.3 hours in the wt control to 2 hours in the hypomorph PMID:40444385
- SHM2: null, homozygous diploid, null mutant has a lower k value, the specific rate at which cells increase in size, in synchronous,  PMID:36627750
- SIC1: null, classical genetics, doubling time increases from 2.7 hours in wt cells to 4.1 hours in the null mutant PMID:8164683
- SLA1: null, classical genetics PMID:24039741
- SLA2: null, classical genetics PMID:24039741
- SLD5: null, heterozygous diploid, reduction in growth rate with the mean doubling time increasing from 89 min in the wt control to 104 PMID:37907194
- SLX9: null, classical genetics PMID:17018574
- SND3: null, classical genetics, growth rate decreased and doubling time increased relative to wt cells PMID:32462239
- SNR30: conditional, classical genetics, progressive increase in doubling time after 5 hr; after 24 hr, doubling time of 12 hr PMID:8455623
- SOD1 (superoxide dismutase SOD1): null, classical genetics, elongated lag phase, slow growth during log phase and a reduction in final culture cell number PMID:27656112; unspecified, classical genetics PMID:27656112
- SPB1: reduction of function, classical genetics PMID:14636587; conditional, classical genetics, permissive temperature (30°C), severe growth defect with a generation time of about 300 min. PMID:15546625
- SPE1 (ornithine decarboxylase SPE1): null, classical genetics, glucose (2%), specific rate of size increase (or growth) in the null mutant is reduced relative to wt in glucose-c PMID:28357252
- SPF1 (ion-transporting P-type ATPase SPF1): null, classical genetics, slow growth PMID:10361284
- SPT10: null, classical genetics PMID:16415340; reduction of function, classical genetics PMID:16415340
- SPT4: null, classical genetics, permissive temperature (25°C) PMID:8649393
- SRP14 (RNA-binding signal recognition particle subunit SRP14): null, classical genetics, doubling time approximately 3-fold slower than isogenic wild type strain PMID:7925282
- SRP21: null, classical genetics, doubling time approximately 3-fold slower than isogenic wild type strain PMID:7925282
- SRP54: repressible, classical genetics, growth slowed within 10 hours of repression PMID:1646126; null, classical genetics, growth rates are 4 times slower than wt cells PMID:1655273; null, classical genetics, doubling time approximately 3-fold slower than isogenic wild type strain PMID:7925282
- SRP68: null, classical genetics, doubling time approximately 3-fold slower than isogenic wild type strain PMID:7925282
- SRP72: null, classical genetics, doubling time approximately 3-fold slower than isogenic wild type strain PMID:7925282
- SUB2: reduction of function, classical genetics PMID:18614048
- SUR2: null, classical genetics, diminished cell growth relative to wt cells PMID:39719180
- SWA2: null, classical genetics PMID:24039741
- SWC4: null, classical genetics, growth rate is much slower than wt; partially suppressed by deletion of MAD1 PMID:37230009
- TAF14 (TATA-binding protein-associated factor TAF14): null, homozygous diploid, semi-permissive temperature (30°C) PMID:7949419
- TDA1: null, homozygous diploid, galactose (2%), specific rate of size increase (or growth) in the null mutant is reduced relative to wt in both gala PMID:28357252
- THO2: null, classical genetics PMID:18614048
- TIF3: null, classical genetics, 2-fold increase in generation time compared with wild-type, more pronounced at 18 deg C PMID:8404866
- TKL1: null, classical genetics, synthetic complete medium lacking phenylalanine, tyrosine, a PMID:8299150
- TOP3 (DNA topoisomerase 3): null, classical genetics, doubling time 160 min, compared to 72 min for isogenic wild-type (55% reduction in growth rate) PMID:1328869
- TOR1: null, classical genetics, glucose (2%), specific rate of size increase (or growth) in the null mutant is decreased relative to wt in glucose PMID:28357252
- TPK3: null, classical genetics, minimal media containing 0.2% D,L-lactate, reversed when grown in the presence of N-acetylcystein, an antioxidant PMID:19897478
- TPN1: null, classical genetics PMID:17696614
- TRM112: null, classical genetics PMID:18657261
- TSA1: null, classical genetics PMID:10681558
- TSA2 (thioredoxin peroxidase TSA2): null, classical genetics PMID:10681558
- TSR4: null, classical genetics PMID:9090058
- TUB1: null, heterozygous diploid, hemizygous diploid with one copy of TUB1 take 13.1% longer to double than wt; rescued by simultaneou PMID:36719400
- TUP1: null, classical genetics, increased doubling time relative to wt, but with a similar final cell density; doubling time further PMID:37566621
- UBC9: conditional, classical genetics, permissive temperature (30°C), modest growth defect PMID:36720466
- UBP10: overexpression, classical genetics, average doubling time increases from 118 to 157 minutes in rich medium PMID:30207830
- UBR1: null, homozygous diploid, increased doubling time in a co-cultivation experiment with wild-type diploids PMID:2209542
- UGP1: repressible, classical genetics, growth rate reduction; 20% PMID:9252577
- ULP1: conditional, classical genetics, permissive temperature (24°C), doubling time increased to 3.5 hrs, compared to 1.8 hrs in wt PMID:15169880
- ULP2: null, classical genetics, doubling time of 143 min. compared to 91 min. for wt. PMID:10713161
- UTR2: null, classical genetics, slow growth rate during the logarithmic growth phase relative to wt PMID:39907841
- VPS34: null, classical genetics, permissive temperature (26°C), generation time 1.5-2 times longer than wt PMID:2247081
- VRP1: null, classical genetics PMID:24039741
- XRN1: null, classical genetics, slow growth rate relative to wt in YPD PMID:38538525
- YKT6: conditional, classical genetics, semi-permissive temperature (30°C), doubling time 2.7 hrs compared to 1.7 hrs for WT PMID:10591633
- YOL036W: null, classical genetics PMID:9090058
- YPK1: null, classical genetics, increase in doubling time from 90 min in wt to 135 min in the null mutant PMID:8437590; dominant negative, classical genetics PMID:15820214
- YPT1 (Rab family GTPase YPT1): conditional, classical genetics, permissive temperature (30°C), generation time increased 1.5-fold PMID:3302675
- YVH1: null, classical genetics PMID:1334559
- ZWF1: null, classical genetics, synthetic dextrose (SD), growth rate greatly decreased relative etc wt; suppressed by overexpression of ALD6 PMID:33648021

Further genes annotated to more specific terms (31):
- AAN1 (Aan1p)
- ARG3 (ornithine carbamoyltransferase)
- ARO1 (pentafunctional protein ARO1p)
- BRO1 (Bro1p)
- CCW22 (pseudo)
- CTT1 (catalase T)
- DIT1 (Dit1p)
- FAR10 (Far10p)
- GCN5 (histone acetyltransferase GCN5)
- HEF3 (translation elongation factor EF-3)
- HOG1 (mitogen-activated protein kinase HOG1)
- IDH1 (isocitrate dehydrogenase (NAD(+)) IDH1)
- IXR1 (DNA-binding transcription repressor IXR1)
- MSH6 (mismatch repair ATPase MSH6)
- NCW2 (Ncw2p)
- NET1 (Net1p)
- PKP1 (protein kinase PKP1)
- PKP2 (protein kinase PKP2)
- RGP1 (Rgp1p)
- ROQ1 (Roq1p)
- RPL34A (60S ribosomal protein eL34 RPL34A)
- SGS1 (ATP-dependent DNA helicase SGS1)
- SKI8 (SKI complex subunit WD repeat protein SKI8)
- SNO4 (glutathione-independent methylglyoxalase family protein)
- STT4 (1-phosphatidylinositol 4-kinase STT4)
- SWF1 (palmitoyltransferase SWF1)
- TIF4631 (translation initiation factor eIF4G)
- TIF4632 (translation initiation factor eIF4G)
- TRS85 (Trs85p)
- VSB1 (Vsb1p)
- YHR022C (uncharacterized protein)
